Organism: Homo sapiens
Source: Harmonizome dataset GeneRIF Biological Term Annotations
Set type: biological term
Association: gene-biological term associations from literature-supported statements describing functions of genes
Measurement: association by literature curation

Genes (75):
ABCB9, ALDH1A1, APEX1, ASIC1, ATP1A1, CABP1, CALML5, CASR, CDC42, CDK5, CLDN16, CNNM2, CNNM4, DNASE1, EFHC1, EGF, F13A1, F9, FBP1, FHIT, GPR68, H6PD, HPGDS, KCNA5, KCNIP2,
KCNIP4, KCNJ2, KCNMA1, KCNMB1, KCNN4, KIF11, KIF5B, KRT18, KRT8, MADCAM1, MAGT1, MAPK14, MAPK8, MT3, MUC7, MYO7A, NIPA1, NOD1, NUDT16, NUDT5, PDE4A, PDXK, PIK3CG, PKM, PLCG1,
PLSCR1, PLSCR2, PLSCR3, PLSCR4, POLI, POLL, PPM1A, PPM1D, PRDX1, RAD51, RYR2, SLC41A1, SRR, SRXN1, TGM3, TNC, TOP2A, TPCN2, TRPC7, TRPM6, TRPM7, TRPV6, TUSC3, ZDHHC13, ZDHHC17

Gene set: mg2
